Brain Neoplasms
Homo sapiens, Enrichr library GeDiPNet 2023

Set type: genes associated with a disease
Resource: http://gedipnet.bicnirrh.res.in/

Genes (57):
- APC (APC regulator of Wnt signaling pathway)
- SMARCB1 (SWI/SNF related BAF chromatin remodeling complex subunit B1)
- NRARP (NOTCH regulated ankyrin repeat protein)
- PCNA (proliferating cell nuclear antigen)
- TGM2 (transglutaminase 2)
- IQGAP1 (IQ motif containing GTPase activating protein 1)
- HES5 (hes family bHLH transcription factor 5)
- BRCA2 (BRCA2 DNA repair associated)
- H3-3A (H3.3 histone A)
- SOX2 (SRY-box transcription factor 2)
- VEGFA (vascular endothelial growth factor A)
- SUFU (SUFU negative regulator of hedgehog signaling)
- TGFBR2 (transforming growth factor beta receptor 2)
- IL2 (interleukin 2)
- IDH1 (isocitrate dehydrogenase (NADP(+)) 1)
- PDGFB (platelet derived growth factor subunit B)
- CCND1 (cyclin D1)
- SIRT1 (sirtuin 1)
- AMOT (angiomotin)
- NF2 (NF2, moesin-ezrin-radixin like (MERLIN) tumor suppressor)
- MLH1 (mutL homolog 1)
- EML4 (EMAP like 4)
- NRAS (NRAS proto-oncogene, GTPase)
- TP53 (tumor protein p53)
- S100B (S100 calcium binding protein B)
- EGFR (epidermal growth factor receptor)
- CDKN2A (cyclin dependent kinase inhibitor 2A)
- PTEN (phosphatase and tensin homolog)
- DAPK1 (death associated protein kinase 1)
- PIK3R1 (phosphoinositide-3-kinase regulatory subunit 1)
- CYP2C9 (cytochrome P450 family 2 subfamily C member 9)
- CTNNB1 (catenin beta 1)
- PON1 (paraoxonase 1)
- FBXO11 (F-box protein 11)
- PIK3CA (phosphatidylinositol-4,5-bisphosphate 3-kinase catalytic subunit alpha)
- DTX2 (deltex E3 ubiquitin ligase 2)
- CDK4 (cyclin dependent kinase 4)
- PTCH1 (patched 1)
- MSH6 (mutS homolog 6)
- POLE (DNA polymerase epsilon, catalytic subunit)
- BRAF (B-Raf proto-oncogene, serine/threonine kinase)
- POLD1 (DNA polymerase delta 1, catalytic subunit)
- ITGB2 (integrin subunit beta 2)
- YAP1 (Yes1 associated transcriptional regulator)
- HRAS (HRas proto-oncogene, GTPase)
- FLI1 (Fli-1 proto-oncogene, ETS transcription factor)
- SPP1 (secreted phosphoprotein 1)
- MGMT (O-6-methylguanine-DNA methyltransferase)
- DLL1 (delta like canonical Notch ligand 1)
- SMO (smoothened, frizzled class receptor)
- PTPN11 (protein tyrosine phosphatase non-receptor type 11)
- SOD2 (superoxide dismutase 2)
- FJX1 (four-jointed box kinase 1)
- IDH2 (isocitrate dehydrogenase (NADP(+)) 2)
- ALK (ALK receptor tyrosine kinase)
- RELA (RELA proto-oncogene, NF-kB subunit)
- IQGAP2 (IQ motif containing GTPase activating protein 2)
